Organism: Homo sapiens
Source: MSigDB 2026.2.Hs, GO biological process

Members (7):
- FASTK (Fas activated serine/threonine kinase)
- FASTKD1 (FASTK mitochondrial RNA regulator 1)
- FASTKD2 (FASTK mitochondrial RNA regulator 2)
- FASTKD3 (FASTK mitochondrial RNA regulator 3)
- FASTKD4 (FASTK mitochondrial RNA regulator 4)
- FASTKD5 (FASTK mitochondrial RNA regulator 5)
- PDE12 (phosphodiesterase 12)

Gene list: GOBP_REGULATION_OF_MITOCHONDRIAL_MRNA_STABILITY
regulation of mitochondrial mRNA stability
Exact source: GO:0044528
